# positive regulation of cartilage development

Organism: Mus musculus
Source: miEAA, miRPathDB GO Biological process mature

microRNAs (10):
mmu-miR-148b-3p, mmu-miR-466n-3p, mmu-miR-501-5p, mmu-miR-1960, mmu-miR-125b-2-3p, mmu-miR-201-5p, mmu-miR-152-3p, mmu-miR-1b-5p, mmu-miR-148a-3p, mmu-miR-669m-3p
